Set: tap-1
Species: Caenorhabditis elegans
Database: WormEnrichr library PPI Hubs BioGRID 2018
Set type: interaction partners of the named gene

Genes (12):
- ain-1 (ALG-1 INteracting protein)
- ccg-1 (Conserved Cysteine/Glycine domain protein)
- F46H5.3 (putative arginine kinase F46H5.3)
- ftt-2 (14-3-3 domain-containing protein;14-3-3-like protein 2)
- his-74 (Histone H3.3-like type 2)
- mom-4 (Mitogen-activated protein kinase kinase kinase mom-4)
- nhr-6 (Nuclear hormone receptor family member nhr-6)
- pal-1 (Homeobox protein pal-1)
- rpl-8 (Large ribosomal subunit protein uL2)
- rps-9 (Small ribosomal subunit protein uS4)
- T28C6.7 (Kinesin motor domain-containing protein)
- ufd-2 (Ubiquitin conjugation factor E4 ufd-2)
